# cellular response to vitamin B3 (GO:0071303)

Organism: Rattus norvegicus
Source: miEAA, GO Annotations indirect mature

microRNAs (6):
- rno-miR-200a-3p
- rno-miR-138-5p
- rno-miR-9a-5p
- rno-miR-34a-5p
- rno-miR-140-5p
- rno-miR-93-5p
